# 2-amino-4-hydroxy-6-hydroxymethyldihydropteridine diphosphokinase activity

Organism: Aspergillus nidulans FGSC A4
Source: Gene Ontology annotations
Aspect: molecular function
Evidence codes: IBA biological aspect of ancestor; IEA electronic annotation

Catalysis of the reaction: 2-amino-4-hydroxy-6-hydroxymethyl-7,8-dihydropteridine + ATP = (2-amino-4-hydroxy-7,8-dihydropteridin-6-yl)methyl diphosphate + AMP + 2 H+.

Genes annotated directly (1):
- ANIA_06032 (trifunctional dihydropteroate synthetase/dihydrohydroxymethylpterin pyrophosphokinase/dihydroneopterin aldolase FOL1): enables, IBA; IEA

Identifier: GO:0003848
Synonyms: 2-amino-4-hydroxy-6-hydroxymethyldihydropteridine pyrophosphokinase activity
Parent terms: is a diphosphotransferase activity
